SCRT1 (scratch family transcriptional repressor 1)
Homo sapiens, ChEA3 tissue library, prostate

Content: genes co-expressed with the factor in samples of this tissue

Co-expressed genes (299):
FGG, CRP, ALDOB, AHSG, FGB, ITIH1, HP, F9, FGA, FGL1, LBP, TF, F2, TAT, RBP4, RP11-16E18.1, ST18, ITIH3, CPB2, VTN, PCK1, TFAP2B, C9, APCS, IGFBP1,
GC, HAL, CREB3L3, BAAT, CDH17, SERPINA1, PGGHG, ITIH2, TM4SF4, C8A, APOH, KNG1, SI, SLC22A7, PLG, ITIH4, SLC26A7, APOB, ADGRG2, BPIFA4P, SLC25A47, APOA4, APOA2, RP11-404G16.2, C3P1,
SERPINC1, ZNF623, APOC3, AFM, AMBP, RP4-608O15.3, HILPDA, ACTL6B, RP11-771F20.1, MUC16, SNAP25, CYP8B1, APOC2, CNTFR, APOA5, HPX, FABP1, ARHGAP39, FABP7, RP11-5A11.1, ANGPTL8, CPLX2, SLCO1B1, PAH, HAO1,
GYS2, CYP3A4, SDS, RP11-5A11.2, PROC, SLC2A2, CYP2C8, SYBU, STAC2, CCDC74B, CFHR2, WDR97, PKHD1, UNC13A, MROH1, C4BPA, RP11-690G19.4, SCRT2, OTC, RP11-191H23.1, NRBP2, SLCO5A1, APOC4-APOC2, ABCB4, G6PC1,
ARG1, OTUD6B, KIFC2, FOXJ1, TFR2, TPD52, GDAP1, AADAC, GFUS, UGT1A3, ASGR2, AGXT, TMEM179, SERPINA6, RUNDC3A, LPA, E2F5, PPP1R16A, BPIFB2, LRRCC1, FYTTD1P1, AZIN1, CCDC74A, SLC28A1, CPS1,
HPD, SCGB1D1, C8B, EMC2, ADCK5, TRAM1, CFHR5, MAT1A, DSCAM, SGK2, MTSS1, PRKCG, INS-IGF2, OPLAH, CTNNA2, ORM2, SCGB1D2, AGT, HRG, AR, LRRC14, VGF, ATP6V1C1, PRODH2, MTCL3,
C4B, BSN, PALM2AKAP2, STAU2, KCNH6, DNAI1, LPL, PDIA2, RIMS2, CADPS, RNF139, ASIC3, HSF1, NRBF2P1, PRAP1, CH507-152C13.3, ZC3H3, KIAA0319, SERPINA11, MRPS28, SERPINA4, TTR, MBL2, PRLR, IGHV3-22,
SEZ6, GAPDHP38, SAA4, VLDLR, CCDC102B, SLC17A4, GCGR, ZNF707, TIGD5, TATDN1, C6, TM4SF5, CP, RP4-799G3.2, CPSF1, CFC1, ABCB11, KRT8P43, SCRIB, LRRC31, EBAG9, CEP44, ZFTRAF1, RECQL4, SHARPIN,
F11, CTNND2, EEF1D, NR1H4, ABCC8, AKR1C4, FAM110B, MOGAT2, NDUFB9, RP11-115P21.1, ODAD1, C4A, BMP10, RIMBP2, FOXN4, A1CF, USP51, RBIS, XKR7, NOS1AP, SLC25A32, LHFPL4, C3, CA9, ASGR1,
FAM234B, RNF19A, ST6GAL1, ATP1A3, APOE, TMEM63C, C8G, PAQR4, FTCD, HNF4A, FOXA3, ABCB8, SLC43A3, ACSBG1, CRYAA, SOCS2P1, GMPR, SLFN13, C8orf82, TNIK, TONSL, SYCP2, GPAA1, HNF4G, TMEM65,
SLC30A10, VPS28, GLYATL1P2, SLURP1, PPFIA4, RAPGEF5, SERPINF2, RMDN1, TMEM145, CXCL9, MLXIPL, SORL1, CDHR2, CHST9, PUF60, LEAP2, POLR2K, ATF5, DNAH2, RAB39A, SPATC1, MAPT, PPARGC1A, CYP4A11, RP3-403A15.5,
ACAA2, PRLHR, HGH1, RTP3, NID1, ANKRD46, UNC79, BAIAP2L1, FBXO8, SOAT1, SLC13A5, ANKRD30BL, NXPH4, PLIN2, SLC33A2, CFHR1, PAG1, ASRGL1, FBXL6, KRTAP3-3, TMEM38A, CCN4, KREMEN2, INSM2
